Organism: Rattus norvegicus
Source: Gene Ontology annotations
Aspect: biological process
Evidence codes: ISO sequence orthology

Genes annotated directly (1):
- Kcnq2 (potassium voltage-gated channel subfamily Q member 2): acts upstream of or within, ISO

GO term: hippocampal pyramidal neuron differentiation
The process in which a relatively unspecialized cell acquires specialized features of a hippocampal pyramidal neuron, a pyramidal cell of the hippocampus.
Identifier: GO:0097432
Parent terms: is a pyramidal neuron differentiation; is a cerebral cortex neuron differentiation
